increased total RNA level during vegetative growth
Schizosaccharomyces pombe, PomBase single-locus phenotype annotations

A cell phenotype observed in the vegetative growth phase of the life cycle in which the total amount of RNA measured in a cell is higher than normal.

Identifier: FYPO:0006849
Synonyms: increased total RNA content during vegetative growth
Parent terms: is a increased RNA level during vegetative growth

Genes whose perturbation gives this phenotype (1):
- rrp6 (exosome 3'-5' exoribonuclease subunit Rrp6): rrp6delta (deletion, quantitative PCR) PMID:35277511
